Palmoplantar pustulosis
Homo sapiens, Human Phenotype Ontology gene annotations

A chronic, relapsing, pustular eruption that is localized to the palms and soles.

Identifier: HP:0100847
Synonyms: Palmoplantar pustules; Pustulosis of palms and soles; Pustulosis palmaris et plantaris
Parent terms: is a Regional abnormality of skin; is a Pustule

Genes with this phenotype in their diseases (3):
- AP1S3 (adaptor related protein complex 1 subunit sigma 3): Generalized pustular psoriasis (ORPHA:247353, occasional)
- IL1R1 (interleukin 1 receptor type 1): chronic recurrent multifocal osteomyelitis 3 (OMIM:259680)
- IL36RN (interleukin 36 receptor antagonist): Generalized pustular psoriasis (ORPHA:247353, occasional)
